synaptonemal complex
Mus musculus, Gene Ontology annotations

A proteinaceous scaffold found between homologous chromosomes during meiosis. It consists of 2 lateral elements and a central element, all running parallel to each other. Transverse filaments connect the lateral elements to the central element.

Identifier: GO:0000795
Parent terms: is a synaptonemal structure
Child terms with annotated genes: lateral element (19); central element (8); transverse filament (3)
Aspect: cellular component
Evidence codes: IBA biological aspect of ancestor; IDA direct assay; IEA electronic annotation; IMP mutant phenotype; ISO sequence orthology; ISS sequence or structural similarity; TAS traceable author statement

Genes annotated directly (32):
- Ccnb1ip1 (cyclin B1 interacting protein 1): colocalizes with, IDA PMID:24390283; IBA | located in, IEA
- Fkbp6 (FK506 binding protein 6): located in, IDA PMID:12764197
- Hormad1 (HORMA domain containing 1): is active in, IBA | located in, IDA PMID:22854038; IEA
- Hormad2 (HORMA domain containing 2): is active in, IBA | located in, IDA PMID:22854038; IEA
- Hspa2 (heat shock protein family A (Hsp70) member 2): located in, IDA PMID:8622925
- Incenp (inner centromere protein): located in, IDA PMID:12584241
- Lig3 (ligase III, DNA, ATP-dependent): located in, IDA (part of spermatocyte) PMID:9001252
- Mlh1 (mutL homolog 1): located in, IDA (part of spermatocyte) PMID:15467367; IDA (part of spermatocyte; part of testis) PMID:16260499; IEA; ISS PMID:16968740
- Mlh3 (mutL homolog 3): located in, IDA (part of spermatocyte) PMID:15467367; IDA (part of spermatocyte; part of testis) PMID:16260499
- Msh4 (mutS homolog 4): located in, IDA PMID:10809667; IDA (part of spermatocyte; part of testis) PMID:16260499; IDA PMID:16968740
- Msh5 (mutS homolog 5): located in, IDA (part of spermatocyte; part of testis) PMID:16260499
- P3h4 (prolyl 3-hydroxylase family member 4 (non-enzymatic)): located in, ISO; IEA
- Plk1 (polo like kinase 1): located in, IDA PMID:22854038
- Polb (polymerase (DNA directed), beta): located in, TAS PMID:10655502
- Rad51 (RAD51 recombinase): located in, TAS PMID:8816780
- Rec8 (REC8 meiotic recombination protein): located in, IDA PMID:12759374
- Rnf212 (ring finger protein 212): colocalizes with, IDA PMID:23396135; IDA PMID:24390283 | located in, IEA
- Rnf212b (ring finger protein 212B): is active in, IBA | located in, IDA PMID:38865271; IEA
- Smc1a (structural maintenance of chromosomes 1A): located in, ISO
- Smc1b (structural maintenance of chromosomes 1B): located in, IDA PMID:11564881; IDA (part of spermatocyte) PMID:16968740
- Smc3 (structural maintenance of chromosomes 3): located in, ISO; IEA
- Stag3 (STAG3 cohesin complex component): located in, IDA PMID:10698974
- Syce1 (synaptonemal complex central element protein 1): is active in, IBA | located in, IEA; ISS PMID:16968740
- Syce1l (synaptonemal complex central element protein 1 like): is active in, IBA | located in, IEA
- Syce2 (synaptonemal complex central element protein 2): located in, ISS PMID:16968740
- Sycp1 (synaptonemal complex protein 1): located in, IDA PMID:12815066; IMP PMID:15937223; IDA (part of spermatocyte) PMID:16968740; IDA (part of spermatocyte) PMID:17696610; 15 more
- Sycp2 (synaptonemal complex protein 2): located in, IDA (part of spermatocyte) PMID:18316482; IDA PMID:26362258; ISO
- Sycp3 (synaptonemal complex protein 3): is active in, IBA | located in, IDA PMID:12815066; IDA PMID:14736746; IDA PMID:15657431; IDA PMID:16428451; 17 more
- Syn1 (synapsin I): located in, IDA PMID:14736746
- Tex11 (testis expressed gene 11): colocalizes with, IDA PMID:18369460
- Tex12 (testis expressed 12): located in, IDA (part of spermatocyte) PMID:16968740; ISS PMID:16968740
- Wapl (WAPL cohesin release factor): located in, IDA (part of spermatocyte; part of testis) PMID:15620708

Genes annotated directly: is active in, IBA (33):
- Gm21294 (predicted gene, 21294)
- Gm20890 (predicted gene, 20890)
- Gm2030 (predicted gene 2030)
- Gm21117 (predicted gene, 21117)
- Gm20820 (predicted gene, 20820)
- Gm6121 (predicted gene 6121)
- Gm28961 (predicted gene 28961)
- Gm28102 (predicted gene 28102)
- Gm21095 (predicted gene, 21095)
- Xlr4b (X-linked lymphocyte-regulated 4B)
- Gm29554 (predicted gene 29554)
- Gm28919 (predicted gene 28919)
- Gm29866 (predicted gene, 29866)
- Xlr5b (X-linked lymphocyte-regulated 5B)
- Gm20824 (predicted gene, 20824)
- Xlr3c (X-linked lymphocyte-regulated 3C)
- Gm2012 (predicted gene 2012)
- Gm21858 (predicted gene, 21858)
- Gm1993 (predicted gene 1993)
- Xlr4a (X-linked lymphocyte-regulated 4A)
- Gm29276 (predicted gene 29276)
- Gm4297 (predicted gene 4297)
- Gm28510 (predicted gene 28510)
- Xlr5c (X-linked lymphocyte-regulated 5C)
- Xlr5a (X-linked lymphocyte-regulated 5A)
- Gm20911 (predicted gene, 20911)
- Gm5934 (predicted gene 5934)
- Xlr3b (X-linked lymphocyte-regulated 3B)
- Gm21996 (predicted gene 21996)
- Gm14525 (predicted gene 14525)
- Slx (Sycp3 like X-linked)
- Xlr (X-linked lymphocyte-regulated)
- Xlr3a (X-linked lymphocyte-regulated 3A)

Further genes annotated to more specific terms (11):
4930447C04Rik, Blm, Brca1, Brca2, Dmc1, Kash5, Mei4, Rad21l, Rpa1, Syce3, Sycp2l
